Gene set: Spinocerebellar ataxia type 8
Species: Homo sapiens
Database: Enrichr library DisGeNET
Set type: genes associated with a disease
Resource: https://www.disgenet.org

Genes (12):
KLHL1, TWNK, TK2, PCYT1A, ATXN10, ATXN8, CERNA3, RAN, C9orf72, AR, ATXN8OS, BEAN1
